PMC3266773 F10
Homo sapiens, Enrichr library PFOCR Pathways 2023

Study: PMC3266773
Set type: genes read from a pathway figure of a published paper
Resource: https://pfocr.wikipathways.org/

Genes (9):
- TRAF2 (TNF receptor associated factor 2)
- LEF1 (lymphoid enhancer binding factor 1)
- RUNX1 (RUNX family transcription factor 1)
- CD70 (CD70 molecule)
- WNT3A (Wnt family member 3A)
- CD27 (CD27 molecule)
- VEGFA (vascular endothelial growth factor A)
- TNIK (TRAF2 and NCK interacting kinase)
- BCR (BCR activator of RhoGEF and GTPase)
